Organism: Homo sapiens
Source: miEAA, miRPathDB GO Biological process mature

microRNAs (3):
hsa-miR-155-5p, hsa-miR-196b-5p, hsa-miR-34a-5p

microRNA set: cellular response to oxygen-glucose deprivation
